Gene set: vrk1
Organism: Homo sapiens
Source: Harmonizome dataset GeneRIF Biological Term Annotations
Set type: biological term
Association: gene-biological term associations from literature-supported statements describing functions of genes
Measurement: association by literature curation
vaccinia related kinase 1. This gene encodes a member of the vaccinia-related kinase (VRK) family of serine/threonine protein kinases. This gene is widely expressed in human tissues and has increased expression in actively dividing cells, such as those in testis, thymus, fetal liver, and carcinomas. Its protein localizes to the nucleus and has been shown to promote the stability and nuclear accumulation of a transcriptionally active p53 molecule and, in vitro, to phosphorylate Thr18 of p53 and reduce p53 ubiquitination. This gene, therefore, may regulate cell proliferation. This protein also phosphorylates histone, casein, and the transcription factors ATF2 (activating transcription factor 2) and c-JUN. [provided by RefSeq, Jul 2008] (NCBI Entrez Gene Database, 7443)

Genes (12):
ANKLE2, BANF1, CCND1, CREB1, DRAM1, JUN, MACROH2A1, RAN, TP53, TP53BP1, VRK1, VRK2
